Organism: Homo sapiens
Source: Harmonizome dataset GO Biological Process Annotations 2015 (part 1 of 3)
Set type: biological process

Genes (8275):
A1CF, A2M, A3GALT2, A4GALT, A4GNT, AAAS, AACS, AADAT, AAK1, AANAT, AARS1, AARS2, AASDH, AASDHPPT, AASS, ABAT, ABCA1, ABCA2, ABCA4, ABCA7, ABCB11, ABCB4, ABCB6, ABCC1, ABCC3,
ABCC5, ABCC8, ABCD1, ABCD2, ABCD3, ABCD4, ABCE1, ABCF1, ABCG1, ABCG2, ABHD10, ABHD12, ABHD3, ABHD4, ABHD5, ABHD6, ABI1, ABI2, ABI3, ABL1, ABL2, ABLIM2, ABLIM3, ABO, ABRA,
ABRAXAS1, ABT1, ABTB1, ACAA1, ACAA2, ACACA, ACACB, ACAD11, ACAD8, ACADL, ACADM, ACADS, ACADSB, ACADVL, ACAT1, ACAT2, ACBD3, ACD, ACE, ACE2, ACER1, ACER2, ACER3, ACHE, ACIN1,
ACKR3, ACLY, ACMSD, ACO1, ACO2, ACOD1, ACOT1, ACOT11, ACOT12, ACOT2, ACOT4, ACOT7, ACOT8, ACOT9, ACOX1, ACOX2, ACOX3, ACOXL, ACP1, ACP3, ACP5, ACP6, ACR, ACSBG1, ACSBG2,
ACSF2, ACSF3, ACSL1, ACSL3, ACSL4, ACSL5, ACSL6, ACSM1, ACSM2A, ACSM2B, ACSM3, ACSM4, ACSM5, ACSM6, ACSS1, ACSS2, ACTB, ACTL6A, ACTL6B, ACTR5, ACTR8, ACVR1, ACVR1B, ACVR1C, ACVR2A,
ACVR2B, ACVRL1, ACY1, ADA, ADA2, ADAD1, ADAD2, ADAM10, ADAM11, ADAM12, ADAM15, ADAM17, ADAM18, ADAM19, ADAM2, ADAM20, ADAM21, ADAM22, ADAM23, ADAM28, ADAM29, ADAM30, ADAM32, ADAM33, ADAM7,
ADAM8, ADAM9, ADAMDEC1, ADAMTS1, ADAMTS10, ADAMTS12, ADAMTS13, ADAMTS14, ADAMTS15, ADAMTS16, ADAMTS17, ADAMTS18, ADAMTS19, ADAMTS2, ADAMTS20, ADAMTS3, ADAMTS4, ADAMTS5, ADAMTS6, ADAMTS7, ADAMTS8, ADAMTS9, ADAMTSL1, ADAMTSL2, ADAMTSL3,
ADAMTSL4, ADAMTSL5, ADAR, ADARB1, ADARB2, ADAT1, ADAT2, ADAT3, ADCK1, ADCK2, ADCK5, ADCY1, ADCY10, ADCY2, ADCY3, ADCY4, ADCY5, ADCY6, ADCY7, ADCY8, ADCY9, ADCYAP1, ADD1, ADGB, ADH1A,
ADH1B, ADH1C, ADH4, ADH5, ADH6, ADH7, ADHFE1, ADI1, ADIPOQ, ADIPOR1, ADIPOR2, ADIRF, ADK, ADM, ADM2, ADNP, ADNP2, ADORA1, ADORA2A, ADPGK, ADPRH, ADPRHL1, ADRA1D, ADRA2A, ADRB1,
ADRB3, ADRM1, ADSL, ADSS1, ADSS2, AEBP1, AEBP2, AEN, AFF2, AFF3, AFF4, AFG3L2, AFMID, AFP, AGA, AGAP3, AGBL1, AGBL2, AGBL3, AGBL4, AGBL5, AGGF1, AGK, AGL, AGMAT,
AGMO, AGO1, AGO2, AGO3, AGO4, AGPAT1, AGPAT2, AGPAT3, AGPAT4, AGPAT5, AGPS, AGRN, AGT, AGTPBP1, AGTR2, AGXT, AGXT2, AHCY, AHCYL1, AHCYL2, AHR, AHRR, AHSP, AICDA, AIFM1,
AIMP1, AIMP2, AIP, AIPL1, AIRE, AJUBA, AK1, AK2, AK3, AK5, AK6, AK7, AK8, AK9, AKAP13, AKAP17A, AKAP8, AKIRIN2, AKNA, AKR1A1, AKR1B1, AKR1B10, AKR1C1, AKR1C2, AKR1C3,
AKR1C4, AKR1D1, AKR7A2, AKR7A3, AKT1, AKT2, AKT3, AKTIP, ALAD, ALAS1, ALAS2, ALB, ALDH18A1, ALDH1A1, ALDH1A2, ALDH1A3, ALDH1B1, ALDH1L1, ALDH1L2, ALDH2, ALDH3A1, ALDH3A2, ALDH3B1, ALDH3B2, ALDH4A1,
ALDH5A1, ALDH6A1, ALDH7A1, ALDH8A1, ALDH9A1, ALDOA, ALDOB, ALDOC, ALG1, ALG10, ALG10B, ALG11, ALG12, ALG13, ALG14, ALG1L1P, ALG2, ALG3, ALG5, ALG6, ALG8, ALG9, ALK, ALKBH1, ALKBH2,
ALKBH3, ALKBH4, ALKBH5, ALKBH7, ALKBH8, ALLC, ALOX12, ALOX12B, ALOX15, ALOX15B, ALOX5, ALOX5AP, ALOXE3, ALPK1, ALPK2, ALPK3, ALS2, ALX1, ALX3, ALX4, ALYREF, AMACR, AMBP, AMD1, AMDHD1,
AMDHD2, AMFR, AMHR2, AMN, AMPD1, AMPD2, AMPD3, AMT, AMY2A, AMY2B, AMZ1, AMZ2, ANAPC1, ANAPC10, ANAPC11, ANAPC13, ANAPC16, ANAPC2, ANAPC4, ANAPC5, ANAPC7, ANG, ANGPT1, ANGPTL3, ANGPTL4,
ANGPTL8, ANK1, ANKK1, ANKRD1, ANP32A, ANP32B, ANPEP, ANXA1, AOAH, AOC1, AOC2, AOC3, AOPEP, AOX1, AP5S1, AP5Z1, APAF1, APBB1, APC, APCS, APEH, APEX1, APEX2, APH1A, APH1B,
APIP, APLF, APLP1, APLP2, APOA1, APOA2, APOA5, APOB, APOBEC1, APOBEC2, APOBEC3C, APOBEC3F, APOBEC3G, APOBEC3H, APOBEC4, APOBR, APOC1, APOC2, APOC3, APOC4, APOD, APOE, APOF, APOH, APOL1,
APOL2, APOL3, APOL4, APOL5, APOL6, APOLD1, APOM, APP, APRT, APTX, AQP1, AQR, AR, ARAF, AREL1, ARF1, ARF3, ARF4, ARFGAP1, ARFGEF2, ARG1, ARG2, ARGFX, ARGLU1, ARHGAP22,
ARHGAP35, ARID1A, ARID1B, ARID2, ARID3A, ARID3B, ARID3C, ARID4A, ARID4B, ARID5A, ARID5B, ARIH1, ARIH2, ARL6IP4, ARNT, ARNT2, ARRB1, ARRB2, ARSA, ARSB, ARSD, ARSF, ARSG, ARSH, ARSI,
ARSJ, ARSK, ARSL, ART1, ART3, ART4, ART5, ARV1, ARX, AS3MT, ASAH1, ASAH2, ASB1, ASB10, ASB11, ASB12, ASB13, ASB14, ASB15, ASB16, ASB17, ASB18, ASB2, ASB4, ASB5,
ASB6, ASB7, ASB8, ASB9, ASCC1, ASCC2, ASCC3, ASCL1, ASCL2, ASCL3, ASCL4, ASF1A, ASF1B, ASGR2, ASH1L, ASH2L, ASIP, ASL, ASMT, ASNS, ASNSD1, ASPA, ASPDH, ASPG, ASPH,
ASPHD1, ASPHD2, ASPRV1, ASRGL1, ASS1, ASTE1, ASTL, ASXL1, ASXL2, ASXL3, ASZ1, ATAD2, ATAT1, ATE1, ATF1, ATF2, ATF3, ATF4, ATF5, ATF6, ATF6B, ATF7, ATF7IP, ATF7IP2, ATG10,
ATG12, ATG16L1, ATG16L2, ATG3, ATG4A, ATG4B, ATG4C, ATG4D, ATG5, ATG7, ATIC, ATM, ATMIN, ATN1, ATOH1, ATOH7, ATOH8, ATP1B4, ATP23, ATP2B2, ATP5F1A, ATP5F1B, ATP5F1C, ATP5F1D, ATP5F1E,
ATP5IF1, ATP5MC1, ATP5MC2, ATP5MC3, ATP5ME, ATP5MF, ATP5MG, ATP5MGL, ATP5PB, ATP5PD, ATP5PF, ATP5PO, ATP6AP2, ATP6V0A1, ATP6V0A2, ATP6V0A4, ATP6V0D1, ATP6V1A, ATP6V1B1, ATP6V1B2, ATP7A, ATP8B1, ATR, ATRIP, ATRX,
ATXN1, ATXN1L, ATXN2, ATXN3, ATXN3L, ATXN7, ATXN7L3, AUH, AURKA, AURKAIP1, AURKB, AURKC, AVP, AWAT1, AWAT2, AXIN1, AXIN2, AXL, AZGP1, AZIN1, AZIN2, AZU1, B2M, B3GALNT1, B3GALNT2,
B3GALT1, B3GALT2, B3GALT4, B3GALT5, B3GALT6, B3GAT1, B3GAT2, B3GAT3, B3GLCT, B3GNT1, B3GNT2, B3GNT3, B3GNT4, B3GNT5, B3GNT6, B3GNT7, B3GNT8, B3GNT9, B4GALNT1, B4GALNT2, B4GALT1, B4GALT2, B4GALT3, B4GALT4, B4GALT5,
B4GALT6, B4GALT7, BAAT, BABAM1, BABAM2, BACE1, BACE2, BACH1, BACH2, BAD, BAG1, BAG2, BAG3, BAG4, BAG5, BAG6, BAHD1, BAK1, BANF1, BANP, BAP1, BARD1, BARHL1, BARHL2, BARX1,
BARX2, BATF, BATF2, BATF3, BAX, BAZ1A, BAZ1B, BAZ2A, BAZ2B, BBOX1, BBS10, BBS12, BBX, BCAN, BCAS2, BCAS3, BCAT1, BCAT2, BCCIP, BCDIN3D, BCHE, BCKDHA, BCKDHB, BCKDK, BCL10,
BCL11A, BCL11B, BCL2, BCL2L10, BCL2L13, BCL3, BCL6, BCL9L, BCLAF1, BCO1, BCO2, BCOR, BCORL1, BCR, BDH1, BDH2, BDP1, BECN1, BECN2, BEX3, BFAR, BGN, BHLHA15, BHLHA9, BHLHE22,
BHLHE23, BHLHE40, BHLHE41, BHMT, BHMT2, BICD1, BID, BIRC2, BIRC3, BIRC5, BIRC6, BIRC7, BIRC8, BLK, BLM, BLMH, BLOC1S1, BLVRA, BLVRB, BMAL1, BMAL2, BMP1, BMP10, BMP2, BMP2K,
BMP4, BMPR1A, BMPR1B, BMPR2, BMX, BNC1, BNC2, BNIP3, BNIP3L, BOK, BOP1, BPGM, BPHL, BPNT1, BPNT2, BPTF, BRAF, BRAP, BRCA1, BRCA2, BRCC3, BRD1, BRD2, BRD3, BRD4,
BRD7, BRD8, BRD9, BRDT, BRF1, BRF2, BRIP1, BRMS1, BRMS1L, BRPF1, BRPF3, BRS3, BRSK1, BRSK2, BRWD1, BSCL2, BSG, BSX, BTBD1, BTBD9, BTD, BTF3, BTG2, BTK, BTN2A1,
BTRC, BUB1, BUB1B, BUB3, BUD13, BUD23, BUD31, BYSL, BZW1, C1D, C1GALT1, C1GALT1C1, C1QA, C1QB, C1QBP, C1QC, C1R, C1RL, C1S, C2, C2CD3, C3, C4BPA, C4BPB, C5,
C5AR1, C6, C7, C8A, C8B, C8G, C9, CAB39, CACNA1A, CACNA1H, CACNB4, CACTIN, CACUL1, CAD, CALCOCO1, CALCR, CALCRL, CALR, CALR3, CAMK1, CAMK1D, CAMK1G, CAMK2A, CAMK2B, CAMK2D,
CAMK2G, CAMK4, CAMKK1, CAMKK2, CAMKMT, CAMKV, CAMLG, CAMTA1, CAMTA2, CAND1, CAND2, CANT1, CANX, CAPN1, CAPN10, CAPN11, CAPN12, CAPN13, CAPN14, CAPN15, CAPN2, CAPN3, CAPN5, CAPN6, CAPN7,
CAPN8, CAPN9, CAPNS1, CAPNS2, CARD11, CARD8, CARF, CARM1, CARMIL1, CARNS1, CARS1, CARS2, CASC3, CASK, CASP1, CASP10, CASP12, CASP14, CASP2, CASP3, CASP4, CASP5, CASP6, CASP7, CASP8,
CASP8AP2, CASP9, CASZ1, CAT, CAV1, CAV3, CAVIN1, CAVIN4, CBFA2T3, CBFB, CBL, CBLB, CBLC, CBLIF, CBLL1, CBLL2, CBR1, CBR3, CBR4, CBX2, CBX3, CBX4, CBX6, CBX7, CBX8,
CC2D1A, CC2D1B, CCAR1, CCAR2, CCDC126, CCDC59, CCDC85B, CCDC88A, CCK, CCL11, CCL2, CCL3, CCL5, CCL8, CCN2, CCNB1, CCNB1IP1, CCNC, CCND1, CCNE1, CCNE2, CCNF, CCNH, CCNK, CCNL1,
CCNL2, CCNO, CCNT1, CCNT2, CCT2, CCT3, CCT4, CCT5, CCT6A, CCT6B, CCT7, CCT8, CCT8L2, CD28, CD2BP2, CD320, CD36, CD4, CD40LG, CD44, CD46, CD55, CD74, CD81, CDA,
CDC14A, CDC14B, CDC16, CDC20, CDC23, CDC25A, CDC25B, CDC25C, CDC26, CDC27, CDC34, CDC37, CDC37L1, CDC40, CDC42BPA, CDC42BPB, CDC42BPG, CDC45, CDC5L, CDC6, CDC7, CDC73, CDCA3, CDCA5, CDCA7,
CDCA7L, CDH1, CDIPT, CDK1, CDK10, CDK11A, CDK11B, CDK12, CDK13, CDK14, CDK15, CDK16, CDK17, CDK18, CDK19, CDK2, CDK20, CDK2AP1, CDK3, CDK4, CDK5, CDK5R1, CDK5RAP1, CDK5RAP3, CDK6,
CDK7, CDK8, CDK9, CDKAL1, CDKL1, CDKL2, CDKL3, CDKL4, CDKL5, CDKN1A, CDKN1B, CDKN1C, CDKN2B, CDKN2D, CDKN3, CDO1, CDS1, CDS2, CDT1, CDX2, CDX4, CDYL, CEBPA, CEBPB, CEBPD,
CEBPE, CEBPG, CEBPZ, CECR2, CELA1, CELA2A, CELA2B, CELA3A, CELA3B, CELF1, CELF2, CELF3, CELF4, CELF5, CELF6, CEMIP, CENPF, CENPU, CEP164, CEP41, CEP43, CEPT1, CERK, CERS1, CERS2,
CERS3, CERS4, CERS5, CERS6, CERT1, CETN2, CETP, CFAP20, CFB, CFD, CFH, CFHR1, CFHR5, CFI, CFL1, CFLAR, CFP, CFTR, CGA, CGAS, CGGBP1, CH25H, CHAF1A, CHAF1B, CHAT,
CHCHD1, CHCHD10, CHCHD3, CHCHD4, CHD1, CHD1L, CHD2, CHD3, CHD4, CHD5, CHD6, CHD7, CHD8, CHD9, CHDH, CHEK1, CHEK2, CHERP, CHFR, CHI3L1, CHI3L2, CHIA, CHID1, CHIT1, CHKA,
CHKB, CHM, CHML, CHMP1A, CHMP4B, CHMP4C, CHORDC1, CHP1, CHPF, CHPF2, CHPT1, CHRAC1, CHRM1, CHRM3, CHRNA4, CHST1, CHST10, CHST11, CHST12, CHST13, CHST14, CHST15, CHST2, CHST3, CHST4,
CHST5, CHST6, CHST7, CHST8, CHST9, CHSY1, CHSY3, CHTF18, CHTOP, CHUK, CHURC1, CHURC1-FNTB, CIART, CIB1, CIC, CIDEA, CIDEB, CIDEC, CIITA, CILK1, CINP, CIPC, CIRSR, CISH, CIT,
CITED1, CITED2, CITED4, CKB, CKM, CKMT2, CLASP2, CLASRP, CLCA1, CLCA2, CLCA4, CLGN, CLIP3, CLK1, CLK2, CLK3, CLK4, CLN3, CLN5, CLN6, CLN8, CLNS1A, CLOCK, CLP1, CLPP,
CLPS, CLPSL1, CLPSL2, CLPX, CLSPN, CLTC, CLTRN, CLU, CMA1, CMAS, CMPK1, CMPK2, CMTR1, CMTR2, CNBP, CNDP1, CNDP2, CNEP1R1, CNMD, CNOT1, CNOT10, CNOT11, CNOT12, CNOT2, CNOT3,
CNOT4, CNOT6, CNOT6L, CNOT7, CNOT8, CNOT9, CNP, CNTN2, COASY, COG2, COG3, COG6, COG7, COL10A1, COL11A1, COL11A2, COL12A1, COL13A1, COL14A1, COL15A1, COL16A1, COL17A1, COL18A1, COL19A1, COL1A1,
COL1A2, COL23A1, COL25A1, COL26A1, COL2A1, COL3A1, COL4A1, COL4A2, COL4A3, COL4A4, COL4A5, COL4A6, COL5A1, COL5A2, COL5A3, COL6A1, COL6A2, COL6A3, COL6A5, COL6A6, COL7A1, COL8A1, COL8A2, COL9A1, COL9A2,
COL9A3, COLQ, COMMD1, COMMD10, COMMD2, COMMD3, COMMD4, COMMD5, COMMD6, COMMD7, COMMD8, COMMD9, COMT, COP1, COPRS, COPS2, COPS3, COPS4, COPS5, COPS6, COPS7A, COPS7B, COPS8, COQ2, COQ3,
COQ4, COQ5, COQ6, COQ7, COQ8A, COQ8B, COQ9, CORIN, COX10, COX15, CPA1, CPA2, CPA3, CPA4, CPA5, CPA6, CPB1, CPB2, CPD, CPE, CPEB1, CPEB3, CPM, CPN1, CPNE1,
CPNE3, CPNE6, CPNE7, CPO, CPOX, CPQ, CPS1, CPSF1, CPSF2, CPSF3, CPSF4, CPSF6, CPSF7, CPT1A, CPT1B, CPT1C, CPT2, CPVL, CPXM1, CPXM2, CPZ, CR1, CR2, CRABP2, CRADD,
CRAT, CRBN, CRCP, CREB1, CREB3, CREB3L1, CREB3L2, CREB3L3, CREB3L4, CREB5, CREBBP, CREBL2, CREBRF, CREBZF, CREM, CRH, CRIPTO, CRLS1, CRMP1, CRNKL1, CROT, CRP, CRPPA, CRTAP, CRTC1,
CRTC2, CRTC3, CRX, CRY1, CRY2, CRYAB, CRYL1, CRYM, CRYZL1, CS, CSAD, CSDC2, CSDE1, CSF1R, CSGALNACT1, CSGALNACT2, CSK, CSNK1A1, CSNK1A1L, CSNK1D, CSNK1G1, CSNK1G2, CSNK1G3, CSNK2A1, CSNK2A2,
CSNK2A3, CSNK2B, CSPG4, CSPG5, CSRNP1, CSRNP2, CSRNP3, CSTA, CSTF1, CSTF2, CSTF2T, CSTF3, CTBP1, CTBP2, CTBS, CTC1, CTCF, CTCFL, CTDNEP1, CTDP1, CTDSP1, CTDSP2, CTH, CTIF, CTNNB1,
CTNNBL1, CTNND1, CTNND2, CTNS, CTPS1, CTPS2, CTR9, CTRB2, CTRC, CTRL, CTSA, CTSB, CTSC, CTSD, CTSE, CTSF, CTSG, CTSH, CTSK, CTSL, CTSO, CTSS, CTSV, CTSW, CTSZ,
CTTNBP2NL, CTU1, CTU2, CUBN, CUL1, CUL2, CUL3, CUL4A, CUL4B, CUL5, CUL7, CUL9, CUX1, CUX2, CUZD1, CWC15, CWC22, CWC27, CWH43, CXCL8, CXCR1, CXCR2, CXXC1, CYB5A, CYB5R1,
CYB5R2, CYB5R3, CYB5R4, CYCS, CYFIP2, CYLD, CYP11A1, CYP11B1, CYP11B2, CYP17A1, CYP19A1, CYP1A1, CYP1A2, CYP1B1, CYP21A2, CYP24A1, CYP26A1, CYP26B1, CYP26C1, CYP27A1, CYP27B1, CYP2A13, CYP2A6, CYP2A7, CYP2B6,
CYP2C18, CYP2C19, CYP2C8, CYP2C9, CYP2D6, CYP2E1, CYP2F1, CYP2J2, CYP2R1, CYP2S1, CYP2U1, CYP2W1, CYP39A1, CYP3A4, CYP3A5, CYP46A1, CYP4A11, CYP4B1, CYP4F11, CYP4F12, CYP4F2, CYP4F22, CYP4F3, CYP4F8, CYP4V2,
CYP51A1, CYP7A1, CYP7B1, CYP8B1, CYTL1, D2HGDH, DAB2IP, DACH2, DAD1, DAG1, DAGLA, DAGLB, DALRD3, DAO, DAP, DAP3, DAPK1, DAPK2, DAPK3, DAPP1, DARS1, DARS2, DAXX, DBF4, DBH,
DBI, DBP, DBR1, DBT, DCAF1, DCAF10, DCAF11, DCAF12, DCAF13, DCAF15, DCAF16, DCAF17, DCAF4, DCAF5, DCAF6, DCAF7, DCAF8, DCAKD, DCANP1, DCD, DCK, DCLK1, DCLK2, DCLK3, DCLRE1A,
DCLRE1B, DCLRE1C, DCN, DCP1A, DCP1B, DCP2, DCPS, DCT, DCTD, DCTN1, DCTPP1, DCX, DCXR, DDAH1, DDAH2, DDB1, DDB2, DDC, DDHD1, DDHD2, DDI1, DDI2, DDIT3, DDN, DDO,
DDOST, DDR1, DDR2, DDRGK1, DDT, DDX1, DDX11, DDX17, DDX20, DDX21, DDX23, DDX24, DDX39A, DDX39B, DDX3X, DDX4, DDX41, DDX46, DDX47, DDX5, DDX51, DDX54, DDX56, DDX6, DEAF1,
DECR1, DECR2, DEDD, DEDD2, DEGS1, DEGS2, DEK, DENND3, DENND4A, DEPDC1, DERA, DERL1, DERL2, DERL3, DESI1, DESI2, DFFA, DFFB, DGAT1, DGAT2, DGAT2L6, DGCR8, DGKD, DGKE, DGKK,
DGUOK, DHCR24, DHCR7, DHDDS, DHDH, DHFR, DHFR2, DHH, DHODH, DHPS, DHRS2, DHRS3, DHRS4, DHRS9, DHTKD1, DHX15, DHX16, DHX29, DHX30, DHX32, DHX33, DHX34, DHX35, DHX36, DHX37,
DHX38, DHX40, DHX57, DHX8, DHX9, DIABLO, DICER1, DIDO1, DIMT1, DIO1, DIO2, DIO3, DIRAS3, DIS3, DIS3L, DIS3L2, DISP1, DKC1, DLAT, DLC1, DLD, DLG1, DLG2, DLG3, DLG4,
DLL1, DLL4, DLST, DLX5, DMAC2L, DMAP1, DMBX1, DMC1, DMD, DMGDH, DMPK, DMRT1, DMRT2, DMRT3, DMRTA1, DMRTB1, DMRTC2, DMTF1, DNA2, DNAAF10, DNAJA1, DNAJA2, DNAJA3, DNAJA4, DNAJB1,
DNAJB11, DNAJB13, DNAJB2, DNAJB4, DNAJB5, DNAJB6, DNAJB8, DNAJB9, DNAJC1, DNAJC10, DNAJC19, DNAJC2, DNAJC21, DNAJC22, DNAJC24, DNAJC3, DNAJC4, DNAJC6, DNAJC7, DNAJC8, DNASE1, DNASE1L1, DNASE1L2, DNASE1L3, DNASE2,
DNASE2B, DNER, DNLZ, DNM1, DNM2, DNMT1, DNMT3A, DNMT3B, DNMT3L, DNPEP, DNPH1, DNTT, DNTTIP1, DNTTIP2, DOHH, DOLK, DOLPP1, DOT1L, DPAGT1, DPEP1, DPEP2, DPEP3, DPF1, DPF2, DPF3,
DPH1, DPH2, DPH3, DPH5, DPH6, DPH7, DPM1, DPM2, DPM3, DPP10, DPP3, DPP4, DPP6, DPP7, DPP8, DPP9, DPPA2, DPPA4, DPRX, DPY19L1, DPY19L2, DPY19L3, DPY19L4, DPY30, DPYD,
DPYS, DPYSL2, DPYSL3, DPYSL4, DPYSL5, DQX1, DR1, DRAP1, DRD1, DRD2, DRD3, DRD4, DRG1, DRGX, DROSHA, DSCC1, DSE, DSEL, DSP, DSTYK, DTD1, DTD2, DTL, DTX1, DTX2,
DTX3, DTX3L, DTX4, DTYMK, DUOX1, DUOX2, DUS1L, DUS2, DUS3L, DUS4L, DUSP1, DUSP10, DUSP11, DUSP12, DUSP13B, DUSP14, DUSP15, DUSP16, DUSP18, DUSP19, DUSP2, DUSP21, DUSP22, DUSP23, DUSP26,
DUSP28, DUSP29, DUSP3, DUSP4, DUSP5, DUSP6, DUSP7, DUSP8, DUSP9, DUT, DUX1, DUX4L4, DUXA, DVL1, DVL2, DXO, DYNC2H1, DYNLL1, DYRK1A, DYRK1B, DYRK2, DYRK3, DYRK4, DZIP3, E2F1,
E2F2, E2F3, E2F4, E2F5, E2F6, E2F7, E2F8, E4F1, EAF1, EAF2, EARS2, EBF1, EBF2, EBF3, EBF4, EBP, EBPL, ECD, ECE1, ECE2, ECEL1, ECH1, ECHDC2, ECHS1, ECI1,
ECPAS, ECRG4, EDA, EDC3, EDC4, EDEM1, EDEM2, EDEM3, EDF1, EDN1, EDN2, EDRF1, EED, EEF1A1, EEF1A2, EEF1B2, EEF1D, EEF1E1, EEF1G, EEF2, EEF2KMT, EEFSEC, EEPD1, EFCAB6, EFEMP1,
EFL1, EFTUD2, EGF, EGFLAM, EGFR, EGLN1, EGLN2, EGLN3, EGR1, EGR2, EGR3, EGR4, EHF, EHHADH, EHMT1, EHMT2, EID1, EID2, EID2B, EID3, EIF1AX, EIF2A, EIF2AK1, EIF2AK2, EIF2AK3,
EIF2AK4, EIF2B1, EIF2B2, EIF2B3, EIF2B4, EIF2B5, EIF2S1, EIF2S2, EIF2S3, EIF3A, EIF3B, EIF3C, EIF3D, EIF3E, EIF3F, EIF3G, EIF3H, EIF3I, EIF3J, EIF3K, EIF4A1, EIF4A2, EIF4A3, EIF4B, EIF4E,
EIF4EBP1, EIF4EBP2, EIF4G1, EIF4H, EIF5, EIF5A, EIF5A2, EIF5AL1, EIF5B, ELAC1, ELAC2, ELANE, ELAVL1, ELAVL4, ELF1, ELF2, ELF3, ELF4, ELF5, ELK1, ELK3, ELK4, ELL, ELL2, ELL3,
ELOA, ELOA2, ELOA3BP, ELOA3DP, ELOB, ELOC, ELOF1, ELOVL1, ELOVL2, ELOVL3, ELOVL4, ELOVL5, ELOVL6, ELOVL7, ELP1, ELP2, ELP3, ELP4, ELP5, ELP6, EMC3, EME1, EME2, EMG1, EMSY,
ENC1, ENDOD1, ENDOG, ENDOU, ENDOV, ENO1, ENO2, ENO3, ENOPH1, ENOSF1, ENPEP, ENPP1, ENPP2, ENPP3, ENPP4, ENPP6, ENPP7, ENTPD1, ENTPD2, ENTPD3, ENTPD4, ENTPD5, ENTPD8, ENY2, EOGT,
EOMES, EP300, EP400, EPAS1, EPB42, EPC1, EPC2, EPHA1, EPHA10, EPHA2, EPHA3, EPHA4, EPHA5, EPHA6, EPHA7, EPHA8, EPHB1, EPHB2, EPHB3, EPHB4, EPHB6, EPHX2, EPO, EPRS1, ERAP1,
ERAP2, ERBB2, ERBB3, ERBB4, ERC1, ERCC1, ERCC2, ERCC3, ERCC4, ERCC5, ERCC6, ERCC6L2, ERCC8, EREG, ERF, ERG, ERG28, ERH, ERI1, ERI2, ERI3, ERLIN1, ERLIN2, ERMP1, ERN1,
ERN2, ERO1A, ERO1B, ERP27, ERP29, ERP44, ESCO1, ESCO2, ESD, ESF1, ESPL1, ESR1, ESR2, ESRP1, ESRP2, ESRRA, ESRRB, ESRRG, ESS2, ESX1, ETF1, ETFBKMT, ETFDH, ETHE1, ETNK1,
ETNK2, ETS1, ETS2, ETV1, ETV2, ETV3, ETV3L, ETV4, ETV5, ETV6, ETV7, EVPL, EWSR1, EXD1, EXD2, EXD3, EXO1, EXO5, EXOC1, EXOC2, EXOC3, EXOC4, EXOC5, EXOC6, EXOC7,
EXOC8, EXOG, EXOSC1, EXOSC10, EXOSC2, EXOSC3, EXOSC4, EXOSC5, EXOSC6, EXOSC7, EXOSC8, EXOSC9, EXT1, EXT2, EXTL1, EXTL2, EXTL3, EYA1, EYA2, EYA3, EYA4, EZH1, EZH2, EZR, F10,
F11, F12, F13A1, F2, F2R, F3, F5, F7, F8, F9, FA2H, FAAH, FAAP100, FAAP20, FAAP24, FABP1, FABP3, FABP4, FABP5, FABP6, FADD, FADS1, FADS2, FADS3, FADS6,
FAF1, FAH, FAM111A, FAM120B, FAM162A, FAM170A, FAM20C, FAM76B, FAN1, FANCA, FANCB, FANCC, FANCD2, FANCE, FANCF, FANCG, FANCI, FANCL, FANCM, FAP, FAR1, FAR2, FARS2, FARSA, FARSB,
FAS, FASLG, FASN, FASTK, FASTKD1, FASTKD2, FASTKD3, FASTKD4, FASTKD5, FAXDC2, FBH1, FBL, FBP1, FBP2, FBXL12, FBXL14, FBXL15, FBXL19, FBXL2, FBXL21P, FBXL22, FBXL3, FBXL4, FBXL5, FBXL6,
FBXL7, FBXO10, FBXO11, FBXO2, FBXO21, FBXO22, FBXO24, FBXO25, FBXO3, FBXO30, FBXO31, FBXO32, FBXO33, FBXO4, FBXO40, FBXO43, FBXO45, FBXO5, FBXO6, FBXO7, FBXO8, FBXO9, FBXW11, FBXW2, FBXW4,
FBXW5, FBXW7, FBXW8, FBXW9, FCER1A, FCF1, FCN1, FCN2, FCN3, FDFT1, FDPS, FDX1, FDX2, FDXACB1, FDXR, FECH, FEM1A, FEM1B, FEM1C, FEN1, FER, FERD3L, FES, FEV, FEZF1,
FEZF2, FGA, FGF2, FGF23, FGFR1, FGFR2, FGFR3, FGFR4, FGGY, FGL1, FGR, FH, FHIT, FHL2, FICD, FIG4, FIGLA, FIGNL1, FIP1L1, FITM1, FITM2, FIZ1, FKBP10, FKBP11, FKBP14,
FKBP15, FKBP1A, FKBP1B, FKBP2, FKBP3, FKBP4, FKBP5, FKBP6, FKBP7, FKBP8, FKBP9, FKBPL, FKRP, FKTN, FLAD1, FLI1, FLII, FLNA, FLT1, FLT3, FLT4, FMO1, FMO2, FMOD, FN1,
FN3K, FNIP2, FNTA, FOLH1, FOLH1B, FOLR1, FOS, FOSB, FOSL1, FOSL2, FOXA1, FOXA2, FOXA3, FOXB1, FOXB2, FOXC1, FOXC2, FOXD1, FOXD2, FOXD3, FOXD4, FOXD4L1, FOXD4L3, FOXD4L4, FOXD4L5,
FOXD4L6, FOXE1, FOXE3, FOXF1, FOXF2, FOXG1, FOXH1, FOXI1, FOXI2, FOXI3, FOXJ1, FOXJ2, FOXJ3, FOXK1, FOXK2, FOXL1, FOXL2, FOXM1, FOXN1, FOXN2, FOXN3, FOXN4, FOXO1, FOXO3, FOXO4,
FOXP1, FOXP2, FOXP3, FOXP4, FOXQ1, FOXR1, FOXR2, FOXRED2, FOXS1, FPGS, FPGT, FRG1, FRK, FRYL, FSHB, FSTL3, FTCD, FTO, FTSJ1, FTSJ3, FUBP1, FUBP3, FUCA1, FUCA2, FUOM,
FURIN, FUS, FUT1, FUT2, FUT3, FUT4, FUT5, FUT6, FUT7, FUT8, FUT9, FXN, FYB1, FYN, FYRD1, FZR1, G0S2, G2E3, G3BP1, G6PC1, G6PC2, G6PC3, G6PD, GAA, GABPA,
GABPB1, GABPB2, GAD1, GAD2, GADD45A, GADD45GIP1, GADL1, GAK, GAL3ST1, GAL3ST3, GAL3ST4, GALC, GALE, GALK1, GALK2, GALM, GALNS, GALNT1, GALNT10, GALNT11, GALNT12, GALNT13, GALNT14, GALNT15, GALNT16,
GALNT17, GALNT18, GALNT2, GALNT3, GALNT5, GALNT6, GALNT7, GALNT8, GALNT9, GALNTL5, GALNTL6, GALT, GAMT, GAN, GANAB, GANC, GAPDH, GAPDHS, GAR1, GARS1, GART, GAS6, GATA1, GATA2, GATA3,
GATA4, GATA5, GATA6, GATAD2A, GATAD2B, GATB, GATC, GATM, GBA1, GBA2, GBA3, GBE1, GBGT1, GBX1, GBX2, GC, GCA, GCAT, GCDH, GCFC2, GCG, GCH1, GCK, GCKR, GCLC,
GCLM, GCM1, GCM2, GCN1, GCNT1, GCNT2, GCNT3, GCNT4, GCNT7, GCSH, GDA, GDE1, GDF2, GDF6, GDF7, GDPD1, GDPD2, GDPD3, GDPD4, GDPD5, GDPGP1, GEMIN2, GEMIN4, GEMIN5, GEMIN6,
GEMIN7, GEN1, GFER, GFI1, GFI1B, GFM1, GFM2, GFPT1, GFPT2, GFUS, GGACT, GGCT, GGCX, GGH, GGPS1, GGT1, GGT5, GGT6, GGT7, GGTLC1, GGTLC2, GHR, GHRL, GIGYF2, GIN1,
GINS1, GINS2, GINS3, GINS4, GIP, GK, GK2, GK5, GLA, GLB1, GLB1L, GLB1L2, GLB1L3, GLCE, GLDC, GLI1, GLI2, GLI3, GLIPR1, GLIS1, GLIS2, GLIS3, GLO1, GLRX, GLRX2,
GLS, GLS2, GLT6D1, GLUD1, GLUD2, GLUL, GLYAT, GLYCTK, GLYR1, GM2A, GMDS, GMEB1, GMEB2, GMFB, GMFG, GMNC, GMPPA, GMPPB, GMPR, GMPR2, GMPS, GNAS, GNE, GNMT, GNPAT,
GNPDA1, GNPDA2, GNPNAT1, GNPTAB, GNPTG, GNS, GOLGA7, GOLPH3, GOLT1A, GOLT1B, GOSR2, GOT1, GOT1L1, GOT2, GP1BA, GP1BB, GP5, GP9, GPAA1, GPAM, GPAT2, GPAT3, GPAT4, GPATCH1, GPBP1,
GPBP1L1, GPC1, GPC2, GPC3, GPC4, GPC5, GPC6, GPCPD1, GPD1, GPD1L, GPD2, GPER1, GPHN, GPI, GPLD1, GPR37, GPRASP1, GPS1, GPT, GPT2, GPX1, GPX4, GPX5, GRB2, GRHL1,
GRHL2, GRHL3, GRHPR, GRIA1, GRIN1, GRIN2A, GRK1, GRK2, GRK3, GRK4, GRK5, GRK6, GRK7, GRM5, GRPEL1, GRPEL2, GRSF1, GSK3A, GSK3B, GSN, GSPT1, GSPT2, GSR, GSS, GSTA1,
GSTA2, GSTA3, GSTA4, GSTA5, GSTK1, GSTM1, GSTM2, GSTM3, GSTM4, GSTM5, GSTO1, GSTO2, GSTP1, GSTT1, GSTZ1, GSX1, GSX2, GTF2A1, GTF2A1L, GTF2A2, GTF2B, GTF2E1, GTF2E2, GTF2F1, GTF2F2,
GTF2H1, GTF2H3, GTF2H4, GTF2H5, GTF2I, GTF2IRD1, GTF2IRD2, GTF2IRD2B, GTF3A, GTF3C1, GTF3C2, GTF3C3, GTF3C4, GTF3C5, GTF3C6, GTPBP3, GUCA2B, GUCY1A1, GUCY1A2, GUCY1B1, GUCY2C, GUCY2D, GUCY2F, GUF1, GUK1,
GUSB, GXYLT1, GXYLT2, GYG1, GYG2, GYS1, GYS2, GZF1, GZMA, GZMB, GZMH, GZMK, GZMM, H1-0, H1-7, H2AB1, H2AC25, H2AX, H2BC1, H3-4, H6PD, HAAO, HABP2, HABP4, HACD1,
HACD2, HACD3, HACD4, HACE1, HACL1, HADH, HADHA, HADHB, HAGH, HAL, HAND1, HAND2, HAO1, HAO2, HARBI1, HARS1, HARS2, HAS1, HAS2, HAS3, HASPIN, HAT1, HBP1, HBS1L, HCFC1

Set: organic substance metabolic process
The chemical reactions and pathways involving an organic substance, any molecular entity containing carbon. (Gene Ontology, GO_0071704)
Link: http://amigo.geneontology.org/amigo/term/GO:0071704
